Organism: Homo sapiens
Source: Harmonizome dataset COMPARTMENTS Text-mining Protein Localization Evidence Scores 2025
Set type: cellular component
Association: protein-cellular component associations from automated text-mining of biomedical literature
Measurement: association by text-mining

Genes (257):
PRH1, PRH2, DET1, PIF1, GLIS3, LHPP, BFSP2, YME1L1, CRY1, GGPS1, SAMM50, CLPP, MTERF1, CRY2, ARFIP2, GATA5, DDB1, SLC25A1, FSD2, PPOX, UROD, CLPS, MYB, TXN2, TYRP1,
HSPA4, MTERF3, TBX22, FUS, FAM170A, HSP90AB1, GUSB, PCDHGA5, HSP90AA1, PGM1, PTRH2, UGP2, SPCS1, CPOX, ACKR4, AFMID, ALAD, LOC102724560, SRP54, DNAJA3, PRPF19, MTERF2, BBX, HSPA6, HSPD1,
STUB1, FBN1, ZNF346, ADCY10, MARS1, SFRP4, TALDO1, HPD, RPS16, CYTH3, SP100, PRPS1L1, NRIP1, BLVRA, INO80, OVCA2, PCDHB16, BBOX1, LYL1, VCP, MYBPH, PADI1, TRIT1, ABI3, PXDNL,
PXDN, CES1, PCDHB11, SCARA3, DHX8, TRNT1, EBF1, NME3, HBS1L, LGALS1, CHMP1B, ST8SIA4, LSM4, COX15, KAT6B, DNAJC19, TM4SF18, SCO2, CHMP1A, FECH, PSMD11, TRIM25, LAX1, HMBS, RPS15,
AIRE, CYP26A1, POLR2F, DLL3, FBF1, EBF3, MAT1A, CCRL2, TIMM17A, NSUN4, CKAP2, SRI, HMGCR, AMY2B, TOMM40, CHRM2, GOLPH3, AMY1B, NUDT4, CRHR2, AMY2A, TAC4, SLCO1A2, RTP2, PREB,
SLC35B3, PNPLA7, MBTPS2, EPRS1, GSR, VDAC3, FBN2, SNRPA1, HEBP1, MYC, NOM1, GLYCTK, ADH1A, SRXN1, TTPA, NFYA, URB1, GATA1, SMR3B, DNAJB1, TKT, EEF1A1, PPIG, CLEC5A, ANG,
GZMM, MATN3, ACP4, ENTPD4, SERPINB9, EEF1A2, MRPL1, GET3, CALML6, TIMM8A, CALML4, CALML5, MTRF1, PGP, CALML3, BCKDHA, N4BP1, HSPBP1, LOX, COX6B1, PPA1, MRPL11, HSPA8, NRDE2, RNASE13,
CALM3, GGH, MSMB, DDX28, MINDY4, ATP5IF1, LOXHD1, SUMO4, CRPPA, BNC1, PPP2R3B, RB1, REM2, SHROOM2, MDH2, SFTPA2, NFYC, QSOX2, CTRL, CHRDL2, GAPDH, NIPSNAP2, TOMM70, MED8, TIMELESS,
RBKS, MITF, EBF2, PFDN2, HSD17B4, CARD16, GABARAPL2, PAM16, IDE, GABARAPL1, PRSS23, STIP1, NIPSNAP1, PFKL, PTPRE, CYP17A1, ZIC1, GLUL, GRPEL1, ARRB1, MAP2K5, OTP, CACNB3, PARK7, CENPV,
PSG7, GDPGP1, EML1, SLPI, SLC35B2, EARS2, CREB3L4, DNM1L, PSG8, COL2A1, NUS1, PPIC, CYCS, PPP4R3B, UBQLN3, LRBA, TKTL2, MLF1, ATP12A, ATP4A, FDX2, EVA1A, SPINK1, CIB1, PSG2,
HMBOX1, REM1, TNFRSF10B, HMGN5, POLR2J, MORC1, IGF2BP3

Gene set: Etioplast
A plastid arrested in the development of chloroplasts from proplastids due to absence of light or low light conditions. (Gene Ontology, GO_0009513)
Link: http://amigo.geneontology.org/amigo/term/GO:0009513
